Juvenile polyposis syndrome
Homo sapiens, DisGeNET, curated associations

UMLS: C0345893
Class: Neoplastic Process

Associated genes (4):
- BMPR1A (bone morphogenetic protein receptor type 1A): score 1.00; CLINGEN, CTD, GENOMICS_ENGLAND, ORPHANET, UNIPROT; 12 papers
- SMAD4 (SMAD family member 4): score 1.00; CLINGEN, CTD, GENOMICS_ENGLAND, ORPHANET, UNIPROT; 12 papers
- ENG (endoglin): score 0.63; CLINGEN, GENOMICS_ENGLAND, ORPHANET; 5 papers
- PTEN (phosphatase and tensin homolog): score 0.40; ORPHANET; 3 papers
